Relations of Homo sapiens TSGA10IP in curated interaction databases, through Pathway Commons

TSGA10IP interacts with AIRIM (IntAct/BioGRID) [PMID 32296183]; AKAP8L (IntAct/BioGRID) [PMID 32296183]; ALG3 (IntAct/BioGRID) [PMID 26186194, 28514442, 33961781]; AMOTL2 (IntAct/BioGRID) [PMID 32296183]; AP1B1 (IntAct/BioGRID) [PMID 32296183]; ARHGEF9 (IntAct/BioGRID) [PMID 32296183]; ASPM (BioGRID) [PMID 33961781]; BICD2 (IntAct/BioGRID) [PMID 32296183]; BICDL2 (IntAct/BioGRID) [PMID 32296183]; BIRC7 (IntAct/BioGRID) [PMID 32296183]; BRCA1 (BioGRID) [PMID 25184681]; BRCA2 (BioGRID) [PMID 33961781]; CALCOCO2 (IntAct/BioGRID) [PMID 32296183]; CARD9 (IntAct/BioGRID) [PMID 32296183]; CAVIN1 (IntAct/BioGRID) [PMID 32296183]; CBY2 (IntAct/BioGRID) [PMID 32296183]; CCDC102B (IntAct/BioGRID) [PMID 32296183]; CCDC120 (IntAct/BioGRID) [PMID 32296183]; CCDC125 (IntAct/BioGRID) [PMID 32296183]; CCDC13 (IntAct/BioGRID) [PMID 32296183]; CCDC136 (BioGRID) [PMID 32296183]; CCDC57 (IntAct/BioGRID) [PMID 25416956, 32296183]; CCDC88B (IntAct/BioGRID) [PMID 32296183]; CDKN2D (IntAct/BioGRID) [PMID 32296183]; CDR2 (IntAct/BioGRID) [PMID 32296183].
TSGA10IP interacts with CDR2L (IntAct/BioGRID) [PMID 32296183]; CEP63 (IntAct/BioGRID) [PMID 32296183]; CEP70 (IntAct/BioGRID) [PMID 25416956, 31515488, 32296183]; CFL1 (IntAct/BioGRID) [PMID 30021884]; CIB1 (IntAct/BioGRID) [PMID 32296183]; CRACR2B (IntAct/BioGRID) [PMID 32296183]; CST4 (BioGRID) [PMID 26186194]; CTAG1A (IntAct/BioGRID) [PMID 32296183]; CTAG1B (IntAct/BioGRID) [PMID 32296183]; CTPS2 (BioGRID) [PMID 33961781]; CUL2 (IntAct/BioGRID) [PMID 26186194, 28514442]; CYSRT1 (IntAct/BioGRID) [PMID 32296183]; DCAF5 (IntAct/BioGRID) [PMID 26186194, 28514442]; DDI2 (BioGRID) [PMID 33961781]; DMAP1 (IntAct/BioGRID) [PMID 32296183]; DYDC1 (IntAct/BioGRID) [PMID 32296183]; EFHC1 (IntAct/BioGRID) [PMID 32296183]; FAM83H (BioGRID) [PMID 33961781]; FCHSD2 (IntAct/BioGRID) [PMID 32296183]; FHL3 (IntAct/BioGRID) [PMID 32296183]; FRS3 (IntAct/BioGRID) [PMID 32296183]; FSD2 (IntAct/BioGRID) [PMID 32296183]; GAS8 (IntAct/BioGRID) [PMID 32296183]; GOLGA2 (IntAct/BioGRID) [PMID 32296183]; GOLGA6A (IntAct/BioGRID) [PMID 32296183].
TSGA10IP interacts with GOLGA6L9 (IntAct/BioGRID) [PMID 32296183]; GPRASP3 (IntAct/BioGRID) [PMID 32296183]; GRIPAP1 (IntAct/BioGRID) [PMID 32296183]; HMBOX1 (IntAct/BioGRID) [PMID 32296183]; HOMEZ (BioGRID) [PMID 32296183]; HOOK2 (IntAct/BioGRID) [PMID 32296183]; HSF2BP (IntAct/BioGRID) [PMID 32296183]; HYPK (IntAct/BioGRID) [PMID 26186194, 28514442, 33961781]; IKZF3 (IntAct/BioGRID) [PMID 32296183]; JAKMIP1 (IntAct/BioGRID) [PMID 32296183]; KANK2 (IntAct/BioGRID) [PMID 32296183]; KHDRBS3 (IntAct/BioGRID) [PMID 32296183]; KIFC3 (IntAct/BioGRID) [PMID 32296183]; KRT24 (IntAct/BioGRID) [PMID 32296183]; KRT36 (IntAct/BioGRID) [PMID 32296183]; KRT40 (IntAct/BioGRID) [PMID 25416956]; KRT86 (IntAct/BioGRID) [PMID 32296183]; KRTAP12-2 (IntAct/BioGRID) [PMID 32296183]; KRTAP6-2 (IntAct/BioGRID) [PMID 32296183]; LCA5L (IntAct/BioGRID) [PMID 32296183]; LDOC1 (IntAct/BioGRID) [PMID 32296183]; LIPE (IntAct/BioGRID) [PMID 32296183]; LMNB2 (IntAct/BioGRID) [PMID 32296183]; LMO2 (IntAct/BioGRID) [PMID 32296183]; LZTS1 (IntAct/BioGRID) [PMID 32296183].
TSGA10IP interacts with MAGED1 (IntAct/BioGRID) [PMID 32296183]; MBD3L1 (IntAct/BioGRID) [PMID 32296183]; MDFI (IntAct/BioGRID) [PMID 32296183]; MEIS3 (IntAct/BioGRID) [PMID 32296183]; MEOX2 (BioGRID) [PMID 32296183]; MIPOL1 (IntAct/BioGRID) [PMID 32296183]; MIS18A (IntAct/BioGRID) [PMID 32296183]; MKRN3 (IntAct/BioGRID) [PMID 32296183]; MMADHC (BioGRID) [PMID 33961781]; MSS51 (IntAct/BioGRID) [PMID 32296183]; MTUS2 (IntAct/BioGRID) [PMID 25416956, 31515488, 32296183]; NAA10 (IntAct/BioGRID) [PMID 26186194, 28514442, 33961781]; NAA16 (IntAct/BioGRID) [PMID 26186194, 28514442, 33961781]; NAA50 (IntAct/BioGRID) [PMID 26186194, 28514442, 33961781]; NAB2 (IntAct/BioGRID) [PMID 32296183]; NBPF1 (BioGRID) [PMID 33961781]; NCOA5 (BioGRID) [PMID 32296183]; NUTM1 (BioGRID) [PMID 32296183]; PARVG (IntAct/BioGRID) [PMID 32296183]; PDLIM7 (IntAct/BioGRID) [PMID 32296183]; PICK1 (IntAct/BioGRID) [PMID 32296183]; PRDM6 (IntAct/BioGRID) [PMID 32296183]; PRKAR1B (IntAct/BioGRID) [PMID 32296183]; PSTPIP1 (IntAct/BioGRID) [PMID 32296183]; RAD51 (BioGRID) [PMID 33961781].
TSGA10IP interacts with RASGEF1B (IntAct/BioGRID) [PMID 32296183]; RBM4B (IntAct/BioGRID) [PMID 32296183]; RBPMS (IntAct/BioGRID) [PMID 32296183]; ROPN1 (IntAct/BioGRID) [PMID 32296183]; RORB (IntAct/BioGRID) [PMID 32296183]; RUNDC3A (IntAct/BioGRID) [PMID 32296183]; SAAL1 (BioGRID) [PMID 32296183]; SAR1B (BioGRID) [PMID 33961781]; SAV1 (BioGRID) [PMID 33961781]; SORBS3 (IntAct/BioGRID) [PMID 32296183]; SPG21 (IntAct/BioGRID) [PMID 32296183]; SSX2IP (IntAct/BioGRID) [PMID 32296183]; STX11 (IntAct/BioGRID) [PMID 32296183]; STX1A (IntAct/BioGRID) [PMID 32296183]; SUN2 (BioGRID) [PMID 33961781]; SZT2 (BioGRID) [PMID 33961781]; TASOR2 (BioGRID) [PMID 33961781]; TBC1D1 (IntAct/BioGRID) [PMID 32296183]; TEKT1 (IntAct/BioGRID) [PMID 32296183]; TFIP11 (IntAct/BioGRID) [PMID 32296183]; TLE5 (IntAct/BioGRID) [PMID 32296183]; TRAF2 (IntAct/BioGRID) [PMID 32296183]; TRAF4 (IntAct/BioGRID) [PMID 32296183]; TRIM27 (IntAct/BioGRID) [PMID 25416956]; TRIM5 (IntAct/BioGRID) [PMID 32296183].
TSGA10IP interacts with TRIM50 (IntAct/BioGRID) [PMID 32296183]; TRIP6 (IntAct/BioGRID) [PMID 32296183]; TSC1 (IntAct/BioGRID) [PMID 32296183]; TTC23 (IntAct/BioGRID) [PMID 32296183]; TTC23L (IntAct/BioGRID) [PMID 32296183]; TTLL5 (BioGRID) [PMID 33961781]; UHMK1 (IntAct/BioGRID) [PMID 32296183]; WWOX (IntAct/BioGRID) [PMID 32296183]; XAF1 (BioGRID) [PMID 33961781]; YBEY (BioGRID) [PMID 26186194]; YES1 (IntAct/BioGRID) [PMID 32296183]; ZRANB1 (IntAct/BioGRID) [PMID 32296183]; ZYG11B (IntAct/BioGRID) [PMID 26186194, 28514442, 33961781].